Organism: Homo sapiens
Source: Harmonizome dataset GO Biological Process Annotations 2023
Set type: biological process
Association: gene-biological process associations from curated gene annotations
Measurement: association by literature curation

Genes (9):
CNTNAP2, SPTBN4, AGRN, CNTN2, KCNIP2, PICK1, NRCAM, MTCH1, MYOC

Gene set: neuronal ion channel clustering
The process in which voltage-gated ion channels become localized to distinct subcellular domains in the neuron. Specific targeting, clustering, and maintenance of these channels in their respective domains are essential to achieve high conduction velocities of action potential propagation. (Gene Ontology, GO_0045161)
Link: http://amigo.geneontology.org/amigo/term/GO_0045161
